Disease: lung large cell carcinoma
Species: Rattus norvegicus
Database: Rat Genome Database disease ontology annotations
Identifier: DOID:4556
Synonyms: large cell carcinoma of lung
Parent terms: is a lung non-small cell carcinoma; is a large cell carcinoma
Child terms with annotated genes: large cell neuroendocrine carcinoma (1)
Evidence codes: ISO sequence orthology

Genes annotated directly (5):
- Arhgap44 (Rho GTPase activating protein 44): ISO PMID:28527113
- Chrna5 (cholinergic receptor nicotinic alpha 5 subunit): ISO PMID:20124469
- Mill1 (MHC I like leukocyte 1): severity, ISO PMID:35780757
- Ptpn13 (protein tyrosine phosphatase, non-receptor type 13): ISO PMID:22245727
- Ttr (transthyretin): ISO PMID:26943652

Further genes annotated to more specific terms (1):
Slc7a5
